# Endometrial_cancer_cell_line

Organism: Homo sapiens
Source: Enrichr library Jensen TISSUES
Set type: genes or proteins expressed in a tissue or cell type
Resource: http://tissues.jensenlab.org/

Genes (13):
- CDC42SE2 (CDC42 small effector 2)
- RLIG1 (RNA 5'-phosphate and 3'-OH ligase 1)
- KLF9 (KLF transcription factor 9)
- CDH1 (cadherin 1)
- MIR633 (microRNA 633)
- EGF (epidermal growth factor)
- FAM171A1 (family with sequence similarity 171 member A1)
- NDC80 (NDC80 kinetochore complex component)
- AKT1 (AKT serine/threonine kinase 1)
- PTEN (phosphatase and tensin homolog)
- ANXA5 (annexin A5)
- GPER1 (G protein-coupled estrogen receptor 1)
- CCND1 (cyclin D1)
